Organism: Danio rerio
Source: Gene Ontology annotations
Aspect: molecular function
Evidence codes: IBA biological aspect of ancestor; IEA electronic annotation

Genes annotated directly (1):
- hibch: enables, IEA; IBA

GO term: 3-hydroxyisobutyryl-CoA hydrolase activity
Catalysis of the reaction: 3-hydroxy-2-methylpropanoyl-CoA + H2O = CoA + 3-hydroxy-2-methylpropanoate.
Identifier: GO:0003860
Parent terms: is a short-chain fatty acyl-CoA hydrolase activity
